Central memory T cell, Blood, Relapsed/refractory acute lymphoblastic leukemia
Homo sapiens, CellMarker 2.0

Cell Ontology: CL:0000813
Papers: Efficacy and safety of CD19 CAR T constructed with a new anti-CD19 chimeric antigen receptor in relapsed or refractory acute lymphoblastic leukemia. Journal of hematology & oncology 2020 (PMID 32894185)
Tissue: Blood
Condition: Relapsed/refractory acute lymphoblastic leukemia

Marker genes (1):
- CCR7 (C-C motif chemokine receptor 7): experiment (PMID 32894185)
